# Virus Diseases

Organism: Homo sapiens
Source: DisGeNET, all sources
Class: Disease or Syndrome

Score 0.3 or more (2):
IFNAR1, OAS1

Score 0.1 to 0.3 (72):
CEBPB, ACTB, BCL2, CCR5, GEM, HLA-C, IFN1@, IFNA1, IFNA2, IFNA13, IFNB1, IFNG, IL1B, IL2, IL4, IL6, CXCL8, IL10, IL15, IL17A, IL18, CXCL10, IRF1, IRF3, IRF5,
IRF7, ITIH4, KIR3DL1, MBL2, CD46, PDCD1, PIK3CA, PIK3CB, PIK3CD, PIK3CG, PML, MAPK1, EIF2AK2, PTPN11, PLAAT4, RNASEL, SARS1, STAT1, TRBV20OR9-2, TLR3, TLR4, TNF, TP53, CXCR4, SOCS3,
ISG15, IFITM3, IVNS1ABP, KLRK1, RIGI, TBK1, ERVW-1, IL22, TLR7, TLR9, SARS2, MAVS, ERVK-6, IFIH1, ROBO3, HAVCR2, RSAD2, NLRP3, IFNL3, STING1, KLRC4-KLRK1, ERVK-32

Score below 0.1, mostly text-mined (1396):
CDSN HLA-DRB1 CCL2 VEGFA VTN IFNL1 MIR122 MIR155 ERVK-20 CRK CRP MAPK14 CTLA4 EPHB2 HLA-G HMGB1 HSPA4 IL7 TGFB1 AIMP2 SOCS1 GRAP2 AHSA1 RNF19A POLDIP2
CD274 DHX58 MIR146A ADAR CXADR GPT MX1 NFE2L2 S100B CCL5 SOAT1 STAT3 IFITM1 SAMHD1 CD209 IL23A IL17D IL21 SMOC1 CD1D EGFR EIF4E ICAM1 IFI16 IFNAR2
LGALS9 NFKB1 NOS2 PTGS2 SLC10A1 TLR2 TNFSF10 CD163 HDAC6 IRF9 SEC14L2 AICDA ALB APOE ATM BST2 CASP3 CDKN2A ERN1 FCN2 GABPA HSPA5 IFIT1 TRAF3 VDR
XBP1 TRIM25 RIPK3 NOD2 IL33 CGAS ANPEP APOB BCL6 CD44 CFTR CSF2 DDX3X EIF2S1 MTOR GATA2 GZMB HLA-A HMOX1 IFIT2 IL1A IL13 KLRC2 LGALS1 LY6E
MDM2 MMP9 MT-CO2 NPC1 P2RX7 SERPINE1 PRKN PPIA MAPK8 RNASE3 SLC5A5 TCF7 VIPR1 OASL IL32 EIF2AK3 TRIM14 MVP KHDRBS1 TRAT1 FOXP3 ZMYND10 MUL1 DOCK8 TSLP
RAB39B CBLL2 NEAT1 MIR21 IFNL4 AFP AHR PRDM1 CASP8 CD4 CD19 CD27 CD70 CDC42 CISH CCR7 ACE EIF2S3 EIF4A2 F2R FCGR3A FCGR3B FLNB GAPDH GJA1
CXCL1 GSTM1 HFE HLA-B HP TNFRSF9 IDO1 IRF2 IRF4 ITGAE JUN KIR3DS1 LSAMP MCL1 MIP MYD88 NUCLEOLIN GNE TNFRSF11B PRNP RELA CXCL11 SELPLG SLAMF1 SPP1
TRIM21 STAT2 SYT1 TAP1 HNF1A TRAF6 USO1 BECN1 MBTPS1 SQSTM1 EIF2S2 MBD2 PDLIM7 NCR1 AIM2 APOBEC3B TOX SH2D3A KLRG1 NOD1 RACK1 NXF1 TNFSF13B IL24 TREX1
BRD4 NUP62 LAMP3 MBL3P TLR8 ZC3HAV1 APOBEC3G GOLPH3 GORASP1 WNK1 HDAC11 ZBP1 NLRC5 TRIM5 RBM45 IL27 COPD PRSS57 MIR30A MIR34A MTCO2P12 LINC02605 PARP1 AGRP ANXA2
APC APCS BIRC3 ATF4 CEACAM1 CXCR5 SERPING1 C5AR1 CALR CAMP CASP1 CAV1 CD28 CD80 CD86 TNFRSF8 SCARB2 CD59 CD74 CD81 CDK1 CDKN2C CEACAM5 CR2 CREBBP
CSF3 CST3 CTAA1 CTNNB1 CYBB CYP2D6 DAXX DDX6 DHX9 DECR1 DNMT1 S1PR1 EGF EGR1 EGR2 EIF4G1 SERPINB1 ERBB2 EZH2 FCGR1A FGF2 FOXO3 FN1 FOS FOSB
FTH1 FUT2 G6PD GFAP GLB1 GPI CXCR3 GRN NR3C1 CXCL2 GSTM2 GTF2H1 HLA-F HSPA8 HSPB1 HSPB2 HSP90AA1 IRF8 IGHG3 IL7R IL11 ILF3 INS ISG20 ITGAM
ITGAX ITGB2 ITK JUNB JUND KIR2DL2 KIR2DS1 KIR3DL2 KRAS KRT19 RPSA LDLR LEP LGALS3 LNPEP CYP4F3 SH2D1A MME MST1 MUC5AC MYC HNRNPM NCAM1 NFATC1 OAS2
OAS3 SERPINB6 SERPINB9 PIGR PKHD1 POLD1 POMC PPARG PTPA PTEN PTPN1 PTPN2 NECTIN1 RAB5A RAC1 RAF1 RANBP2 RBBP6 OPN1LW RHD RNF5 ABCE1 RPS19 RXRA S100A1
S100A8 S100A9 SAA1 SERPINB3 CCL19 CXCL5 SKP1 SNCA SP100 SRPK1 STAT6 TAC1 ADAM17 TACR1 MAP3K7 TERT TFAM NR2C2 TNFRSF4 TXN UBA7 UBE2B UBE2N VHL VIM
VIP WAS XPO1 ZFP36 USP7 ARHGEF5 BRD3 TAM NR0B2 KMO PRKRA RIPK1 ADAM9 RAB11A HDAC3 NR1I2 TIMELESS HSPB3 CH25H ARTN CLDN1 MYOM2 HACD1 PIWIL1 PPIG
ADIPOQ ATG5 IKBKE PPIP5K1 DEPDC5 ACTR2 G3BP1 MERTK TRIM38 CAP1 CIB1 SORBS1 CD226 HPSE FGL2 MALT1 TRIM31 CHP1 USP18 ATF6 MPRIP ANGPTL2 MORC3 PTPN22 HAVCR1
PABPC1 AGO2 VPS4A DROSHA USP25 ICOS PSAT1 DUOX2 DCTN4 CLEC1B GOLM1 ISYNA1 ERAP1 DLL4 MARCHF1 ZNF415 PAG1 DEFB103B KMT2E MYDGF SPHK2 PCBP4 SALL4 PNPLA3 CARD11
PWWP3A CTHRC1 PIWIL4 PDIK1L BTLA MIR142 MIR223 MIR301A DEFB103A EIF2AK4 POTEF CCR2 ACOD1 MICA ERVK-2 ERVK-12 ERVK-22 ERVK-18 ERVK-11 NAT2 SERPINA3 AAVS1 ABCA1 ABL1 ACACA
ACACB ACR ACP3 ACTG1 ACTG2 ADA ADH1B ADM GRK2 ADSS2 AGER AGT ALDH2 ALK ALOX5 ANXA1 ANXA6 AIRE BIRC5 APRT KLK3 FAS AQP3 ABCC6 AREG
ARL4D ARG1 ARR3 ASAH1 AXL AZU1 BAD ADGRB1 CCND1 BCL2A1 BCR BIK BSG BTK BUB1 TSPO C3 C5 CALCR CAPG CAST CASP2 CASP4 CASR RUNX2
RUNX1 RUNX1T1 CCND3 CD9 CD14 MS4A1 CD34 CD40 CD40LG CD47 CD48 CD58 CD63 CD68 CD69 CD151 CDC25A CDK9 CDKN1A CDKN1B CDKN2D CDR1 CFL1 AKR1C4 CHEK1
CHRM3 CHRNA4 CHUK CLCA1 CLK1 CCR3 CCR4 CCR6 LTB4R ABCC2 SLC31A1 COX8A CPE CLDN7 CPT2 CR1 CRABP1 CREB1 CSE1L CSK CSTB CSTF2 NKX2-5 CTNND1 CTSB
CTSL CX3CR1 CYP2B6 DAP DDC DDIT3 DDX5 DHX15 DEFB1 TIMM8A DGUOK DHFR DLD DMD DYNC1H1 TRDMT1 DNMT3B DNTT DOCK2 DPP4 ATN1 DSG3 TSC22D3 GPR183 EIF4A1
ELANE ELAVL2 ELF1 EMD MARK2 CTTN ENPEP EP300 EPO EPS15 ERBB3 FBL ESRRA F2 F5 F9 F10 FASN FBP1 FCGR2A FCGR2B FCGRT FCN1 FEN1 FGF3
FGF4 FGF7 FGF13 FGFR3 FGFR2 FOXJ1 FOXO1 FLG MLANA FOLH1 FPR2 NR5A2 FUT5 ACKR1 FYB1 XRCC6 GALNT3 GATA3 GCG GCHFR KAT2A MSTN GFI1 GGT1 GHSR
GPC3 GLDC GLP1R GNAQ GNGT2 GP1BA GPR17 GPR35 GPX4 GRB2 GSK3B GSTT1 GTF3A GYPC H2AX HDAC1 CFH HGF HIF1A HK2 HLA-DPB1 HLA-DRB3 HLA-E HMGCR NR4A1
HNRNPC HNRNPK HOXD13 HRAS HSF1 HSPD1 HSPG2 IARS1 IFI27 IFI35 IFNGR1 IGF1R IGF2R IKBKB IL1RN IL2RA IL5 IL6ST CXCR2 IL10RA IL12A IL12B IL13RA2 IL16 INPP5D
ITGA1 ITGB1 ITGB3 EIF6 JAK1 KCNQ1 KLK1 KLRB1 KNG1 KIF22 KRT8 KRT31 LBR LDHA LGALS3BP LGALS8 LIF LIG4 LIMK1 LIMK2 LRP1 LTA LY75 NBR1 SMAD3
SMAD4 MAGEA3 MAL MAPT MAS1 MAT1A MB MCAM MCM7 MAP3K5 MFAP1 KITLG CIITA MIF CXCL9 MMP1 MMP2 MMP3 MMP19 MNAT1 MOG CD200 MPO MRC1 MSH2
MSMB MSN MST1R MT-CO1 MTHFR MTTP MUC1 MX2 MYBPH NAGLU NBN NCK1 NEDD4 NFKBIA NPY NPM1 NPR2 NRF1 YBX1 NTSR1 NUP88 NUP98 OCA2 OGDH OGG1
OPRM1 OSM OXTR P2RX5 P2RY6 PA2G4 PAEP PAK1 PAK2 PAWR PAX6 PCBP1 PCBP2 PCK2 PCNA PDC PDE7A ENPP1 PENK ABCB4 PIK3R2 PIN1 PKM PLAUR PLCB2
PLEC PLSCR1 PLXNA2 POLR2B PON1 POU2F1 PPM1A PRKAR1A PRKCA PRKCB MAPK3 MAPK9 MAPK13 MAP2K1 MAP2K7 LGMN PRSS2 PSMA7 PSMB1 PSMD10 PSMD13 PTBP1 PTGS1 PTHLH PTMA
PTMAP4 PTN PTPRA PTPRC PTPRG NECTIN2 RAC2 MOK RAG2 RALGDS RARA REL REG1A RELB REN DPF2 RMRP BRD2 RNF4 SNORD15A RPL11 RPL17 RPL18 RPL26 RPL29
RPS6KA1 RPS6KA2 RPS6KA3 RPS11 RPS15 RRM1 CLIP1 S100A6 S100A10 S100A12 SAA2 SATB1 ATXN2 SERPINB4 SCD SCN1A SCT CCL3 CCL7 CCL8 CCL11 CCL20 CX3CL1 SEL1L SFTPD
SGCB SI SLC2A1 SLC2A2 SLC7A1 SLC9A1 SLC11A1 SLCO1A2 SLC22A1 SMARCA1 SMARCA2 SMARCA4 SMPD1 SUMO3 SIGLEC1 SOD1 SOD2 SOX4 SPARC SPG7 SPINT1 SRI SRPK2 ST2 ST13
ST14 STAT4 STAT5A STAT5B STAU1 STIM1 STXBP1 SULT2A1 SYK TACR3 TALDO1 TAP2 TARBP2 TARBP2P1 TAT TBCE TBX5 TDO2 TERF2 TFRC TGFBR1 TGM2 TH THBD THBS1
THOP1 THPO TIA1 TIAL1 TIMP1 TMPRSS2 TMSB4X TPI1 TRAF5 TSG101 HIRA TYK2 TYRO3 TYRP1 UBE2D3 UBE2I UBE3A SUMO1 SCGB1A1 UQCRFS1 USP1 USH2A UTRN KDM6A VASP
VCAM1 VDAC1 VDAC2 VGF VLDLR WARS1 CLIP2 NSD2 WNT2B WNT9B XBP1P1 XRCC1 YY1 ZAP70 CNBP ZBTB16 SLC30A1 MOGS RAB7A DEK DDX39B NELFE MAFK FOSL1 ANP32A
CDR3 DPF1 MLRL EOMES PLA2G6 RECK CUL4A CUL1 RANBP3 PEX3 GCM1 PIAS1 ABCB11 GBF1 TNFSF13 TNFRSF14 RIOK3 TNFRSF18 TNFRSF10B TNFRSF10A BANF1 NRP1 CDK5R1 IER3 ARHGEF7
SPHK1 TAX1BP1 MGAM WASL PGLYRP1 F2RL3 AIP DNAJA3 USP10 CCNE2 ATG12 SYNGR2 PCSK7 IL33R ARHGEF2 AIMP1 CNOT8 ABCG2 NCR2 FHL5 EEF1E1 BAG3 BCAR1 SOCS5 RIMS2
RUBCN DCAF1 BCLAF1 ATG13 SPOCK2 RB1CC1 SPATA2 DDX46 NR1I3 NUP153 CCS HNRNPDL DNAJB6 HUWE1 RASGRP1 LRPPRC OPTN ATP6AP2 ZNF197 TNK2 TRIM13 CALCOCO2 BET1 AKR1A1 TRIM22
WARS2 NDRG1 CPQ YAP1 CLEC10A TADA3 MYBBP1A KAT5 IPO7 UBD SLC35A1 IFI44 PRPF8 PDLIM5 PDPN DCTN6 DLL3 STAG2 MAP3K2 MASP2 KLRA1P PPP1R13L PNPLA6 RALBP1 TMED2
IFI44L SDS TPPP WDR5 FAF1 CORO1A RASSF1 CHEK2 DCTN3 SP140 TMC6 STK38 PHB2 ACOT7 GABARAP ATF5 ATG14 NT5C2 FBXO21 KDM1A NCOA6 SARM1 ACSBG1 FBXW11 SIRT1
GPR161 CABIN1 TNPO3 RBFOX2 PADI4 SMUG1 CLEC5A CD2AP MKRN1 PPP1R15A IL17RA FKBP8 KIF4A KLK5 ARIH1 SOSTDC1 LSM14A FBXO6 SLC17A5 RNU11 ATP2C1 FOXP1 B3GAT1 BBC3 DKK3
IL37 IL17C DHDH DLL1 REM1 SETD2 UHRF1 CARD10 HCFC2 SNX11 OBP2A NOP53 TBX21 RAX IL21R ITSN2 ASCC1 EXOSC3 NDUFA13 PLLP TRIM17 DBR1 HSPA14 PAIP2 MARCHF2
ATRAID CRLF3 DDX41 NCKIPSD TDP2 GDE1 TMBIM4 NLK CMPK1 WWOX CD244 RTEL1 ZFYVE1 TPCN1 P2RY13 GPR84 TREM2 TREM1 MOV10L1 KRT20 DDIT4 OTUD4 FEV TRIM44 AHI1
LAMTOR1 ATG16L1 PRMT6 PBRM1 TMEM140 SHFL CHDH ZNF331 YOD1 FERMT1 LYAR NLRP2 ATF7IP AP5M1 LANCL2 NKRF INPP5E RAD18 PSMG2 SLC12A9 CTNNBIP1 ACKR3 PDXP PARP11 SLURP1
PELI1 GJC2 INTS2 XPO5 SEMA6A WDR48 KLHL1 CIP2A RNF213 EPG5 TRIB3 HAMP ACE2 RNF123 HEATR6 XYLT2 ERAP2 DNAI2 SMYD3 PARP12 P2RY12 PINK1 RAPH1 MPPE1 WNK4
COLEC11 DDX50 ATG9A RNF26 SLC52A2 RHBDF2 DHX40 NLRX1 MANEA EHMT1 MAP3K19 ZC3H12A RNF34 ARMC9 PDCD1LG2 TXNDC5 CLPB NECTIN4 TLR10 MED25 DYNLRB2 EIF2A TMPRSS13 MAGT1 SETD3
TCHP NOA1 GINS4 HVCN1 DOT1L SNORD35B NT5C1A TRIM63 ZCCHC3 SNORD14B SNORD14C SNORD14D SNORD14E LMLN LRSAM1 ZNF598 JPT2 TRIM41 NLRP12 DNER PRRT2 IFT43 NACC1 CDCA5 DBA2
TIRAP MIR155HG GPR146 BATF2 MRGPRF DCD TPPP2 SENP8 RAVER1 LRRC25 RNF19B CMPK2 SLCO6A1 RAET1E TRIM40 ASZ1 TRIM69 NRSN1 SIRPA MUC15 PWAR1 TMC8 TICAM1 DIRAS1 GPBAR1
ASPRV1 GPR155 CIMAP2 HFM1 DEFT1P NLRP6 ANO6 APOBEC3A TET3 SAMD14 NRK NLRP11 TRIML2 OTUD1 CDHR3 REXO1L1P MCOLN2 PCSK9 PTF1A NCR3 CLEC9A RAB7B SLFN14 ACTBL2 PWAR4
GSTK1 RTL1 SUMO1P1 LINC01194 MIR125A MIR130A MIR130B MIR136 MIR15B MIR16-1 MIR181C MIR200C MIR203A MIR214 MIR217 MIR22 MIR221 MIR222 MIR224 MIR25 MIR26B MIR28 MIR29B1 MIR29B2 MIR31
MIR34C HCG18 POTEKP CALHM6 XRCC6P5 MIR133B MIR335 MIR378A MIR485 MBOAT4 MIR483 POTEM LINC00273 CXADRP1 SFTPA1 H3P38 MIR576 MIR590 MIR663A RGPD2 MIR454 UQCC3 TEC ZGLP1 MIR374B
SYCE1L KIR2DS2 TRAP MIR1225 DUX4 CFAP58-DT OCLN NRAV PSMB8-AS1 RPL17-C18orf32 TMX2-CTNND1 H3P12 RHOXF1P1 MYMX PERCC1 UPK3B LOC107987479 H3P13 H3P19 H3P10 H3P40

UMLS: C0042769
